Organism: Homo sapiens
Source: miEAA, miRBase Seed family mature

microRNAs (2):
hsa-miR-10393-3p, hsa-miR-6801-5p

microRNA set: GGUCAGA
